# Actin Filament Bundle Organization (GO:0061572)

Organism: Homo sapiens
Source: Enrichr library GO Biological Process 2026
Set type: genes annotated to a Gene Ontology biological process
Resource: http://www.geneontology.org/

Genes (38):
BAIAP2, LIMS1, DPYSL3, LCP1, EZR, AIF1L, RHOD, CORO1B, BAIAP2L1, AIF1, CALD1, ESPNL, PARVA, PAWR, RFLNA, ILK, FAM107A, BAIAP2L2, EPS8, PLS1, LIMD2, MYO1B, FSCN1, RFLNB, SHROOM2,
NEDD9, USH1C, ESPN, SHROOM1, MICAL1, FSCN3, PLS3, ADD2, FSCN2, LIMA1, ADD1, DNM2, DMTN
